cell chemotaxis
Escherichia coli K-12, Gene Ontology annotations

The directed movement of a motile cell guided by a specific chemical concentration gradient. Movement may be towards a higher concentration (positive chemotaxis) or towards a lower concentration (negative chemotaxis).

Identifier: GO:0060326
Parent terms: is a chemotaxis; is a cell migration; part of cellular response to chemical stimulus
Aspect: biological process
Evidence codes: IMP mutant phenotype

Genes annotated directly (1):
- malE (maltose ABC transporter periplasmic binding protein): acts upstream of or within, IMP PMID:1091624; IMP PMID:1429629
